GO term: DNA-templated transcription initiation
Species: Candida tropicalis MYA-3404
Database: Gene Ontology annotations
Description: The initial step of transcription, consisting of the assembly of the RNA polymerase preinitiation complex (PIC) at a gene promoter, as well as the formation of the first few bonds of the RNA transcript. Transcription initiation includes abortive initiation events, which occur when the first few nucleotides are repeatedly synthesized and then released, and ends when promoter clearance takes place.
Identifier: GO:0006352
Synonyms: DNA-dependent RNA polymerase complex assembly at promoter; DNA-dependent transcription, initiation; DNA-templated transcription, initiation; initiation of DNA-dependent transcription; initiation of transcription, DNA-dependent
Parent terms: is a RNA biosynthetic process; part of DNA-templated transcription
Child terms with annotated genes: transcription initiation at RNA polymerase II promoter (10)
Aspect: biological process
Evidence codes: IEA electronic annotation

Genes annotated directly: acts upstream of or within, IEA (13):
- BRF1 (transcription factor TFIIIB subunit)
- CTRG_00709 (uncharacterized protein)
- CTRG_00972 (uncharacterized protein)
- CTRG_03191 (chromatin modification protein)
- CTRG_05681 (uncharacterized protein)
- HHF1 (histone)
- HHF22 (histone)
- RTF1 (Rtf1p)
- SUA71 (transcription factor TFIIB)
- SUA72 (Sua72p)
- TAF4 (Taf4p)
- TAF60 (Taf60p)
- TBP1 (TATA-binding protein)

Further genes annotated to more specific terms (9):
CTRG_00276, CTRG_01089, CTRG_01397, CTRG_02619, CTRG_03347, GCN5, NGG1, TFG1, TOA2
